Gene set: Phosphatidylcholine
Species: Homo sapiens
Database: Enrichr library Metabolomics Workbench Metabolites 2022
Set type: enzymes and proteins linked to a metabolite
Resource: https://www.metabolomicsworkbench.org/

Genes (32):
PLA2G4A, PLA2G4C, PLD2, SGMS1, PLA2G2A, PLD4, PLA2G4D, LCAT, LRAT, PLA2G2F, PLA2G6, SGMS2, PLA2G10, PLA2G4B, PLD3, LPCAT1, PLA2G4F, PLD1, JMJD7-PLA2G4B, PLA2G2E, PLA2G5, PLA2G3, PLA2G1B, LPCAT4, PLA2G2D,
PTDSS1, LPCAT2, PEMT, LPCAT3, CHPT1, PLA2G4E, PLB1
